Disease: larynx cancer
Species: Rattus norvegicus
Database: Alliance of Genome Resources disease annotations
Description: A respiratory system cancer that is located in the larynx.
Identifier: DOID:2596
Synonyms: laryngeal cancer; laryngeal cancers; larynx cancers; malignant laryngeal neoplasm
Parent terms: is a respiratory system cancer; is a Laryngeal Neoplasms
Child terms with annotated genes: glottis cancer (1); laryngeal carcinoma (31)
Evidence codes: IEA electronic annotation

Associated genes (10):
- Gstm1 (glutathione S-transferase mu 1): implicated via orthology, IEA based on GSTM1 (Hsa)
- Ercc6 (ERCC excision repair 6, chromatin remodeling factor): implicated via orthology, IEA based on ERCC6 (Hsa)
- Gstm2 (glutathione S-transferase mu 2): implicated via orthology, IEA based on GSTM1 (Hsa)
- Ercc5 (ERCC excision repair 5, endonuclease): implicated via orthology, IEA based on ERCC5 (Hsa)
- Cxcl12 (C-X-C motif chemokine ligand 12): marker via orthology, IEA based on CXCL12 (Hsa)
- Cxcr4 (C-X-C motif chemokine receptor 4): marker via orthology, IEA based on CXCR4 (Hsa)
- Vegfa (vascular endothelial growth factor A): marker via orthology, IEA based on VEGFA (Hsa)
- Nod2 (nucleotide-binding oligomerization domain containing 2): implicated via orthology, IEA based on NOD2 (Hsa)
- Gstm5 (glutathione S-transferase, mu 5): implicated via orthology, IEA based on GSTM3 (Hsa)
- Gpx1 (glutathione peroxidase 1): implicated via orthology, IEA based on GPX1 (Hsa)

Further genes annotated to more specific terms (30):
Nat1 Socs1 Mir136 Xrcc1 Ubr5 Msh2 Erbb2 Xdh Ackr3 Mmp2 Ptger2 Erbb3 Foxl2 Egfr Rela Cdkn1a Cdc73 Cttn Kmt2c Nat2 Plcg1 Erbb4 Mir31 Wrap53 Mlh1
Cat Ada Map2k4 Nat3 Traf6
